Organism: Homo sapiens
Source: miEAA, miRTarBase mature

microRNAs (11):
- hsa-miR-4668-3p
- hsa-miR-4519
- hsa-miR-574-5p
- hsa-miR-34a-3p
- hsa-miR-2113
- hsa-miR-423-3p
- hsa-miR-8062
- hsa-miR-6867-5p
- hsa-miR-6818-5p
- hsa-miR-147a
- hsa-miR-5010-3p

microRNA set: FBRSL1
